protein-cysteine methyltransferase activity
Bos taurus, Gene Ontology annotations

Catalysis of the reaction: L-cysteinyl-[protein] + S-adenosyl-L-methionine = H+ + S-adenosyl-L-homocysteine + S-methyl-L-cysteinyl-[protein].

Identifier: GO:0106363
Synonyms: protein cysteine methylase activity; protein cysteine methyltransferase activity
Parent terms: is a S-methyltransferase activity; is a protein methyltransferase activity; is a S-adenosylmethionine-dependent methyltransferase activity
Aspect: molecular function
Evidence codes: IEA electronic annotation

Genes annotated directly (2):
- KMT2A (lysine methyltransferase 2A): enables, IEA
- DNMT3A (DNA methyltransferase 3 alpha): enables, IEA
